Organism: Homo sapiens
Source: Harmonizome dataset GDSC Cell Line Gene Expression Profiles
Set type: cell line
Association: gene-cell line associations by differential expression of gene across cell lines
Measurement: gene expression by microarray

High expression (124):
- TBCCD1 (TBCC domain containing 1)
- IFT38 (intraflagellar transport 38)
- PIK3CA (phosphatidylinositol-4,5-bisphosphate 3-kinase catalytic subunit alpha)
- RPL39L (ribosomal protein L39 like)
- XRCC6 (X-ray repair cross complementing 6)
- PSMD10 (proteasome 26S subunit, non-ATPase 10)
- ADH7 (alcohol dehydrogenase 7 (class IV), mu or sigma polypeptide)
- RFC4 (replication factor C subunit 4)
- ATXN3 (ataxin 3)
- LGALS7 (galectin 7)
- RBX1 (ring-box 1)
- MCCC1 (methylcrotonyl-CoA carboxylase subunit 1)
- ATP11B (ATPase phospholipid transporting 11B (putative))
- ANKRD26 (ankyrin repeat domain 26)
- DCUN1D1 (defective in cullin neddylation 1 domain containing 1)
- VTI1B (vesicle transport through interaction with t-SNAREs 1B)
- SAGE1 (sarcoma antigen 1)
- METAP1 (methionyl aminopeptidase 1)
- PSMC1 (proteasome 26S subunit, ATPase 1)
- PGRMC1 (progesterone receptor membrane component 1)
- DRG2 (developmentally regulated GTP binding protein 2)
- PRPF18 (pre-mRNA processing factor 18)
- CDCA4 (cell division cycle associated 4)
- AMMECR1 (AMMECR nuclear protein 1)
- DST (dystonin)
- OSGEP (O-sialoglycoprotein endopeptidase)
- PARD3 (par-3 family cell polarity regulator)
- ABI1 (abl interactor 1)
- BCAT1 (branched chain amino acid transaminase 1)
- PAX9 (paired box 9)
- DBR1 (debranching RNA lariats 1)
- ACTL6A (actin like 6A)
- TAS2R7 (taste 2 receptor member 7)
- SYCP2 (synaptonemal complex protein 2)
- SHMT1 (serine hydroxymethyltransferase 1)
- ATP1B3 (ATPase Na+/K+ transporting subunit beta 3)
- AP4S1 (adaptor related protein complex 4 subunit sigma 1)
- MNAT1 (MNAT1 component of CDK activating kinase)
- WDR44 (WD repeat domain 44)
- RDH11 (retinol dehydrogenase 11)
- GMPR2 (guanosine monophosphate reductase 2)
- JADE2 (jade family PHD finger 2)
- COQ2 (coenzyme Q2, polyprenyltransferase)
- DLGAP5 (DLG associated protein 5)
- PARP2 (poly(ADP-ribose) polymerase 2)
- RANGAP1 (Ran GTPase activating protein 1)
- KIF5B (kinesin family member 5B)
- UBE2L3 (ubiquitin conjugating enzyme E2 L3)
- ATXN10 (ataxin 10)
- CLDN10 (claudin 10)
- TOM1L2 (target of myb1 like 2 membrane trafficking protein)
- YY1 (YY1 transcription factor)
- TRIP11 (thyroid hormone receptor interactor 11)
- MTMR12 (myotubularin related protein 12)
- ACTR6 (actin related protein 6)
- SERPINB13 (serpin family B member 13)
- HSPA4L (heat shock protein family A (Hsp70) member 4 like)
- ATPAF2 (ATP synthase mitochondrial F1 complex assembly factor 2)
- AP2M1 (adaptor related protein complex 2 subunit mu 1)
- MAGEA11 (MAGE family member A11)
- RPP38 (ribonuclease P/MRP subunit p38)
- ANAPC10 (anaphase promoting complex subunit 10)
- BST1 (bone marrow stromal cell antigen 1)
- BHMT (betaine--homocysteine S-methyltransferase)
- SNRPD3 (small nuclear ribonucleoprotein D3 polypeptide)
- SLC25A17 (solute carrier family 25 member 17)
- METTL3 (methyltransferase 3, N6-adenosine-methyltransferase complex catalytic subunit)
- HSD17B6 (hydroxysteroid 17-beta dehydrogenase 6)
- BCL2L2 (BCL2 like 2)
- NTRK2 (neurotrophic receptor tyrosine kinase 2)
- GSTZ1 (glutathione S-transferase zeta 1)
- TMEM14A (transmembrane protein 14A)
- CENPE (centromere protein E)
- RASSF9 (Ras association domain family member 9)
- BRD1 (bromodomain containing 1)
- PADI3 (peptidyl arginine deiminase 3)
- TMT1A (thiol methyltransferase 1A)
- PMFBP1 (polyamine modulated factor 1 binding protein 1)
- UPK1B (uroplakin 1B)
- ZFYVE21 (zinc finger FYVE-type containing 21)
- SOX2 (SRY-box transcription factor 2)
- S1PR5 (sphingosine-1-phosphate receptor 5)
- FN3KRP (fructosamine 3 kinase related protein)
- FXR1 (FMR1 autosomal homolog 1)
- RNF7 (ring finger protein 7)
- HSPA14 (heat shock protein family A (Hsp70) member 14)
- NEDD8 (NEDD8 ubiquitin like modifier)
- DSG3 (desmoglein 3)
- MFN1 (mitofusin 1)
- LRAT (lecithin retinol acyltransferase)
- CUL2 (cullin 2)
- ROS1 (ROS proto-oncogene 1, receptor tyrosine kinase)
- ALDH7A1 (aldehyde dehydrogenase 7 family member A1)
- RXFP3 (relaxin family peptide receptor 3)
- SPAST (spastin)
- EXD2 (exonuclease 3'-5' domain containing 2)
- CHD8 (chromodomain helicase DNA binding protein 8)
- NKRF (NFKB repressing factor)
- CNTN1 (contactin 1)
- SMAD1 (SMAD family member 1)
- SMC6 (structural maintenance of chromosomes 6)
- PRSS21 (serine protease 21)
- VSNL1 (visinin like 1)
- STRN3 (striatin 3)
- ECT2 (epithelial cell transforming 2)
- NIPBL (NIPBL cohesin loading factor)
- KRT6B (keratin 6B)
- BAG4 (BAG cochaperone 4)
- EIF4G1 (eukaryotic translation initiation factor 4 gamma 1)
- POLR2G (RNA polymerase II subunit G)
- MAGEA1 (MAGE family member A1)
- PLS3 (plastin 3)
- SULF1 (sulfatase 1)
- TK1 (thymidine kinase 1)
- GSTA1 (glutathione S-transferase alpha 1)
- PARL (presenilin associated rhomboid like)
- EIF2B5 (eukaryotic translation initiation factor 2B subunit epsilon)
- MARK3 (microtubule affinity regulating kinase 3)
- SPO11 (SPO11 initiator of meiotic double strand breaks)
- GPHN (gephyrin)
- RBM23 (RNA binding motif protein 23)
- ALDH1L1 (aldehyde dehydrogenase 1 family member L1)
- RCOR1 (REST corepressor 1)
- CXCL6 (C-X-C motif chemokine ligand 6)

Low expression (122):
- TNFSF4 (TNF superfamily member 4)
- CDK13 (cyclin dependent kinase 13)
- RGS14 (regulator of G protein signaling 14)
- MINAR1 (membrane integral NOTCH2 associated receptor 1)
- MRM3 (mitochondrial rRNA methyltransferase 3)
- TSEN2 (tRNA splicing endonuclease subunit 2)
- UBE2G2 (ubiquitin conjugating enzyme E2 G2)
- DDX52 (DExD-box helicase 52)
- ICAM4 (intercellular adhesion molecule 4 (Landsteiner-Wiener blood group))
- SIGLEC15 (sialic acid binding Ig like lectin 15)
- GDAP2 (ganglioside induced differentiation associated protein 2)
- RASGRF1 (Ras protein specific guanine nucleotide releasing factor 1)
- IGHD (immunoglobulin heavy constant delta)
- INTS7 (integrator complex subunit 7)
- UCP3 (uncoupling protein 3)
- IFT54 (intraflagellar transport 54)
- XYLB (xylulokinase)
- ZDHHC11 (zDHHC palmitoyltransferase 11)
- VPS13A (vacuolar protein sorting 13 homolog A)
- ZNF701 (zinc finger protein 701)
- PARP3 (poly(ADP-ribose) polymerase family member 3)
- PCF11 (PCF11 cleavage and polyadenylation factor subunit)
- NBEAL2 (neurobeachin like 2)
- P2RX5 (purinergic receptor P2X 5)
- SEC16A (SEC16 homolog A, endoplasmic reticulum export factor)
- KCNAB2 (potassium voltage-gated channel subfamily A regulatory beta subunit 2)
- SNAPC4 (small nuclear RNA activating complex polypeptide 4)
- VNN1 (vanin 1)
- GLYAT (glycine-N-acyltransferase)
- ATP10A (ATPase phospholipid transporting 10A (putative))
- OR2B2 (olfactory receptor family 2 subfamily B member 2)
- ITPR2 (inositol 1,4,5-trisphosphate receptor type 2)
- CNOT3 (CCR4-NOT transcription complex subunit 3)
- TNMD (tenomodulin)
- KBTBD11 (kelch repeat and BTB domain containing 11)
- ANKRD36B (ankyrin repeat domain 36B)
- CFAP44 (cilia and flagella associated protein 44)
- TLL2 (tolloid like 2)
- ARSB (arylsulfatase B)
- PTGER3 (prostaglandin E receptor 3)
- TWF2 (twinfilin actin binding protein 2)
- NHLH2 (nescient helix-loop-helix 2)
- ELN (elastin)
- TTTY15 (testis expressed transcript, Y-linked 15)
- SMG5 (SMG5 nonsense mediated mRNA decay factor)
- CDON (cell adhesion associated, oncogene regulated)
- OR1D2 (olfactory receptor family 1 subfamily D member 2)
- TSC1 (TSC complex subunit 1)
- LPIN2 (lipin 2)
- IQCH (IQ motif containing H)
- RNF167 (ring finger protein 167)
- MDM4 (MDM4 regulator of p53)
- RNF144A (ring finger protein 144A)
- PIK3R2 (phosphoinositide-3-kinase regulatory subunit 2)
- PHYHIP (phytanoyl-CoA 2-hydroxylase interacting protein)
- TMPRSS6 (transmembrane serine protease 6)
- ARID5A (AT-rich interaction domain 5A)
- HEATR1 (HEAT repeat containing 1)
- LEF1 (lymphoid enhancer binding factor 1)
- KIR2DS3 (killer cell immunoglobulin like receptor, two Ig domains and short cytoplasmic tail 3)
- RCL1 (RNA terminal phosphate cyclase like 1)
- COL11A2 (collagen type XI alpha 2 chain)
- LMBR1L (limb development membrane protein 1 like)
- CD1E (CD1e molecule)
- KIAA0513 (KIAA0513)
- C2CD2L (C2CD2 like)
- STAT5A (signal transducer and activator of transcription 5A)
- GPC5 (glypican 5)
- ANGEL2 (angel homolog 2)
- PIGA (phosphatidylinositol glycan anchor biosynthesis class A)
- ABL1 (ABL proto-oncogene 1, non-receptor tyrosine kinase)
- CYBB (cytochrome b-245 beta chain)
- EPN1 (epsin 1)
- AVL9 (AVL9 cell migration associated)
- NOSIP (nitric oxide synthase interacting protein)
- TNFRSF9 (TNF receptor superfamily member 9)
- MED24 (mediator complex subunit 24)
- PCDHGA10 (protocadherin gamma subfamily A, 10)
- CTNS (cystinosin, lysosomal cystine transporter)
- CAPN10 (calpain 10)
- GPR135 (G protein-coupled receptor 135)
- RCOR3 (REST corepressor 3)
- SLC16A6 (solute carrier family 16 member 6)
- ARHGEF6 (Rac/Cdc42 guanine nucleotide exchange factor 6)
- SLC35C1 (solute carrier family 35 member C1)
- MICAL1 (microtubule associated monooxygenase, calponin and LIM domain containing 1)
- PPP2R1A (protein phosphatase 2 scaffold subunit Aalpha)
- TESC (tescalcin)
- USP36 (ubiquitin specific peptidase 36)
- SLC4A4 (solute carrier family 4 member 4)
- AZI2 (5-azacytidine induced 2)
- MED22 (mediator complex subunit 22)
- PWWP2A (PWWP domain containing 2A)
- EPB41L3 (erythrocyte membrane protein band 4.1 like 3)
- RASIP1 (Ras interacting protein 1)
- ADAP2 (ArfGAP with dual PH domains 2)
- ATAD3A (ATPase family AAA domain containing 3A)
- GAD2 (glutamate decarboxylase 2)
- PDE4DIP (phosphodiesterase 4D interacting protein)
- TRIM36 (tripartite motif containing 36)
- URB2 (URB2 ribosome biogenesis homolog)
- AP4E1 (adaptor related protein complex 4 subunit epsilon 1)
- GTF2H1 (general transcription factor IIH subunit 1)
- GP6 (glycoprotein VI platelet)
- PLCD1 (phospholipase C delta 1)
- PCBP4 (poly(rC) binding protein 4)
- SKAP1 (src kinase associated phosphoprotein 1)
- MTMR6 (myotubularin related protein 6)
- CIZ1 (CDKN1A interacting zinc finger protein 1)
- VPS11 (VPS11 core subunit of CORVET and HOPS complexes)
- PGGHG (protein-glucosylgalactosylhydroxylysine glucosidase)
- FOXD2 (forkhead box D2)
- XPA (XPA, DNA damage recognition and repair factor)
- RAG1 (recombination activating 1)
- RASA3 (RAS p21 protein activator 3)
- SHBG (sex hormone binding globulin)
- BUD31 (BUD31 spliceosome associated protein)
- ZER1 (zyg-11 related cell cycle regulator)
- ISCA1 (iron-sulfur cluster assembly 1)
- USP29 (ubiquitin specific peptidase 29)
- NPR2 (natriuretic peptide receptor 2)
- TMED5 (transmembrane p24 trafficking protein 5)

Gene set: TE-10
A immortal human esophagus-derived cell line cell that has the characteristics: Human cell line derived from esophageal cancer. Highly differentiated squamous cell carcinoma. TKG0261(Deposited from Tohoku Univ.). (Cell Line Ontology, CLO_0051372)
